# pabp

Organism: Homo sapiens
Source: Harmonizome dataset GeneRIF Biological Term Annotations
Set type: biological term
Association: gene-biological term associations from literature-supported statements describing functions of genes
Measurement: association by literature curation

Genes (24):
- ANAPC5 (anaphase promoting complex subunit 5)
- ATXN2 (ataxin 2)
- BRCA1 (BRCA1 DNA repair associated)
- DAZ1 (deleted in azoospermia 1)
- DAZAP1 (DAZ associated protein 1)
- EIF3A (eukaryotic translation initiation factor 3 subunit A)
- EIF4E (eukaryotic translation initiation factor 4E)
- EIF4G1 (eukaryotic translation initiation factor 4 gamma 1)
- GAPDH (glyceraldehyde-3-phosphate dehydrogenase)
- IGBP1 (immunoglobulin binding protein 1)
- IGF2BP1 (insulin like growth factor 2 mRNA binding protein 1)
- LARP1 (La ribonucleoprotein 1, translational regulator)
- LARP4 (La ribonucleoprotein 4)
- MAP2K2 (mitogen-activated protein kinase kinase 2)
- MAPK1 (mitogen-activated protein kinase 1)
- MAPK3 (mitogen-activated protein kinase 3)
- NOS2 (nitric oxide synthase 2)
- PABPC1 (poly(A) binding protein cytoplasmic 1)
- PAIP1 (poly(A) binding protein interacting protein 1)
- PAIP2 (poly(A) binding protein interacting protein 2)
- PPP2CA (protein phosphatase 2 catalytic subunit alpha)
- SLC2A5 (solute carrier family 2 member 5)
- TP53 (tumor protein p53)
- UBR5 (ubiquitin protein ligase E3 component n-recognin 5)
